Organism: Homo sapiens
Source: Human Phenotype Ontology gene annotations

Genes with this phenotype in their diseases (4):
- AFG2B (AAA ATPase AFG2B): neurodevelopmental disorder with hearing loss and spasticity (OMIM:619616, 1/14)
- HMGCL (3-hydroxy-3-methylglutaryl-CoA lyase): 3-hydroxy-3-methylglutaric aciduria (ORPHA:20, very rare)
- PRNP (prion protein (Kanno blood group)): Inherited Creutzfeldt-Jakob disease (ORPHA:282166, frequent)
- UNC13A (unc-13 homolog A): neurodevelopmental disorder with speech delay, movement abnormalities, and seizures (OMIM:621456, 1/1)

Phenotype: Spastic hemiparesis
Unilateral paresis (weakness) with spasticity of the affected muscles and increased tendon reflexes.
Identifier: HP:0011099
Synonyms: Spastic hemiplegia
Parent terms: is a Hemiparesis; is a Appendicular spasticity; is a Cerebral palsy
